Phenotype: decreased cerebral cortex average cell area
Species: Rattus norvegicus
Database: Rat Genome Database, Mammalian Phenotype annotations
Description: decrease in the average of the total cell area contained in the cerebral cortex
Identifier: MP:0020602
Synonyms: reduced cerebral cortex average cell area
Parent terms: is a abnormal cerebral cortex average cell area

Genes whose perturbation gives this phenotype (1):
- Slc9a6 (solute carrier family 9 member A6): PMID:34928329
